Disease: Digestive System Disorders
Species: Homo sapiens
Database: DisGeNET, all sources
UMLS: C0012242
Class: Disease or Syndrome

Score 0.1 to 0.3 (4):
- ALDH1A2 (aldehyde dehydrogenase 1 family member A2)
- CRTC1 (CREB regulated transcription coactivator 1)
- LRRC8D (leucine rich repeat containing 8 VRAC subunit D)
- BARX1 (BARX homeobox 1)

Score below 0.1, mostly text-mined (15):
CFTR, CASR, DBN1, DEFB1, SMAD7, MUTYH, PPARG, CCL7, STK11, NR1H4, OLFM4, MIR369, HULC, HOTAIR, CCAT1
